Set: G2/M transition of mitotic cell cycle
Species: Homo sapiens
Database: Harmonizome dataset GO Biological Process Annotations 2025
Description: The mitotic cell cycle transition by which a cell in G2 commits to M phase. The process begins when the kinase activity of M cyclin/CDK complex reaches a threshold high enough for the cell cycle to proceed. This is accomplished by activating a positive feedback loop that results in the accumulation of unphosphorylated and active M cyclin/CDK complex. (Gene Ontology, GO_0000086)
Link: http://amigo.geneontology.org/amigo/term/GO:0000086
Set type: biological process
Association: gene-biological process associations from curated gene annotations
Measurement: association by literature curation

Genes (41):
- BRSK2 (BR serine/threonine kinase 2)
- NES (nestin)
- FBXL15 (F-box and leucine rich repeat protein 15)
- FOXM1 (forkhead box M1)
- CDK14 (cyclin dependent kinase 14)
- MELK (maternal embryonic leucine zipper kinase)
- TAF2 (TATA-box binding protein associated factor 2)
- CCDC57 (coiled-coil domain containing 57)
- ARPP19 (cAMP regulated phosphoprotein 19)
- UBE2A (ubiquitin conjugating enzyme E2 A)
- WEE1 (WEE1 G2 checkpoint kinase)
- BRSK1 (BR serine/threonine kinase 1)
- AURKA (aurora kinase A)
- DNM2 (dynamin 2)
- CHEK2 (checkpoint kinase 2)
- KHDRBS1 (KH RNA binding domain containing, signal transduction associated 1)
- KDM8 (lysine demethylase 8 (putative))
- CDC25C (cell division cycle 25C)
- PLK3 (polo like kinase 3)
- CDK2 (cyclin dependent kinase 2)
- CDC25A (cell division cycle 25A)
- BIRC5 (baculoviral IAP repeat containing 5)
- LATS1 (large tumor suppressor kinase 1)
- CDK1 (cyclin dependent kinase 1)
- CCNA2 (cyclin A2)
- CDC25B (cell division cycle 25B)
- PPME1 (protein phosphatase methylesterase 1)
- LCMT1 (leucine carboxyl methyltransferase 1)
- PLCB1 (phospholipase C beta 1)
- ABCB1 (ATP binding cassette subfamily B member 1)
- FBXL7 (F-box and leucine rich repeat protein 7)
- CCNB1 (cyclin B1)
- ENSA (endosulfine alpha)
- USP22 (ubiquitin specific peptidase 22)
- PKMYT1 (protein kinase, membrane associated tyrosine/threonine 1)
- PLK1 (polo like kinase 1)
- MASTL (microtubule associated serine/threonine kinase like)
- UXT (ubiquitously expressed prefoldin like chaperone)
- CCNY (cyclin Y)
- TPD52L1 (TPD52 like 1)
- USH1C (USH1 protein network component harmonin)
